CKS1 (Saccharomyces cerevisiae): relations recorded in curated interaction databases

CKS1 interacts with ATE1 (IntAct) [PMID 16554755]; CCR4 (BioGRID) [PMID 29158339]; CDC16 (BioGRID) [PMID 10871279]; CDC23 (BioGRID) [PMID 10871279]; CDC27 (BioGRID) [PMID 10871279]; CDC6 (BioGRID) [PMID 12960422, 24186063]; CLN2 (IntAct/BioGRID) [PMID 10913169, 11805826, 15200949, 16429126, 20489023]; RTF1 (BioGRID) [PMID 23825181]; SKP2 (BioGRID) [PMID 26463131]; SSA1 (IntAct) [PMID 19536198]; SSA2 (IntAct) [PMID 16429126, 19536198]; TIF1 (IntAct/BioGRID) [PMID 16429126, 16554755].
CKS1 is in a complex with CLN2 (IntAct) [PMID 14681455]; CLN3 (IntAct) [PMID 14681455].